microRNA set: XPC complex (GO:0071942)
Species: Homo sapiens
Database: miEAA, GO Annotations indirect mature

microRNAs (89):
hsa-let-7a-2-3p, hsa-let-7c-3p, hsa-let-7g-3p, hsa-miR-103a-3p, hsa-miR-106a-5p, hsa-miR-106b-5p, hsa-miR-107, hsa-miR-1182, hsa-miR-1184, hsa-miR-127-5p, hsa-miR-1301-3p, hsa-miR-1306-5p, hsa-miR-155-5p, hsa-miR-15a-5p, hsa-miR-15b-5p, hsa-miR-16-5p, hsa-miR-17-5p, hsa-miR-195-5p, hsa-miR-197-3p, hsa-miR-2052, hsa-miR-2115-3p, hsa-miR-25-3p, hsa-miR-3065-3p, hsa-miR-3074-3p, hsa-miR-30a-5p,
hsa-miR-30b-5p, hsa-miR-30c-5p, hsa-miR-30d-5p, hsa-miR-30e-5p, hsa-miR-3135b, hsa-miR-3144-3p, hsa-miR-3154, hsa-miR-331-3p, hsa-miR-342-3p, hsa-miR-361-5p, hsa-miR-3611, hsa-miR-3616-5p, hsa-miR-3649, hsa-miR-3650, hsa-miR-3652, hsa-miR-371a-5p, hsa-miR-371b-5p, hsa-miR-372-5p, hsa-miR-373-3p, hsa-miR-373-5p, hsa-miR-424-5p, hsa-miR-4328, hsa-miR-4430, hsa-miR-4446-3p, hsa-miR-4453,
hsa-miR-4492, hsa-miR-4498, hsa-miR-4538, hsa-miR-4732-3p, hsa-miR-4750-3p, hsa-miR-4757-5p, hsa-miR-4762-5p, hsa-miR-4795-5p, hsa-miR-483-5p, hsa-miR-485-5p, hsa-miR-492, hsa-miR-493-5p, hsa-miR-494-3p, hsa-miR-497-5p, hsa-miR-5001-5p, hsa-miR-505-5p, hsa-miR-510-3p, hsa-miR-513c-5p, hsa-miR-514b-5p, hsa-miR-5193, hsa-miR-5196-3p, hsa-miR-520d-5p, hsa-miR-524-5p, hsa-miR-573, hsa-miR-595,
hsa-miR-616-5p, hsa-miR-6744-3p, hsa-miR-6793-3p, hsa-miR-6801-3p, hsa-miR-6810-3p, hsa-miR-6838-5p, hsa-miR-6846-3p, hsa-miR-6859-3p, hsa-miR-6878-3p, hsa-miR-762, hsa-miR-7843-3p, hsa-miR-7978, hsa-miR-92a-3p, hsa-miR-96-3p
